GO term: negative regulation of heterotypic cell-cell adhesion
Species: Bos taurus
Database: Gene Ontology annotations
Description: Any process that stops, prevents, or reduces the frequency, rate, or extent of heterotypic cell-cell adhesion.
Identifier: GO:0034115
Parent terms: is a negative regulation of cell-cell adhesion; is a regulation of heterotypic cell-cell adhesion; is a regulation of cell-cell adhesion involved in gastrulation
Regulates: negatively regulates heterotypic cell-cell adhesion
Aspect: biological process
Evidence codes: IEA electronic annotation; ISS sequence or structural similarity

Genes annotated directly (1):
- ADIPOQ (adiponectin, C1Q and collagen domain containing): involved in, ISS

Genes annotated directly: involved in, IEA (5):
IL10 WNK1 MAPK7 KLF4 APOA1
